# decreased 5' deoxyribonuclease (pyrimidine dimer) activity

Organism: Schizosaccharomyces pombe
Source: PomBase single-locus phenotype annotations

A molecular function phenotype in which the observed rate of 5' deoxyribonuclease (pyrimidine dimer) activity is decreased.

Genes whose perturbation gives this phenotype (1):
- rad15 (transcription factor TFIIH complex subunit Rad15): rad15.P (unknown, Not assayed or wild type, Enzyme assay data) PMID:7623848

Identifier: FYPO:0004030
Synonyms: reduced 5' deoxyribonuclease (pyrimidine dimer) activity
Parent terms: is a decreased catalytic activity; is a abnormal 5' deoxyribonuclease (pyrimidine dimer) activity
